Gene set: PMC3878729-1471-2148-13-273-S1.xls-Gene List-Zfp9 ZNF25
Species: Homo sapiens
Database: Enrichr library Rummagene transcription factors
Study: PMC3878729
Set type: gene sets mined from supplementary tables of open-access papers
Resource: https://rummagene.com/

Genes (123):
- TRAPPC9 (trafficking protein particle complex subunit 9)
- SPHKAP (SPHK1 interactor, AKAP domain containing)
- ERCC1 (ERCC excision repair 1, endonuclease non-catalytic subunit)
- CCDC178 (coiled-coil domain containing 178)
- GRIK1 (glutamate ionotropic receptor kainate type subunit 1)
- MRGPRX2 (MAS related GPR family member X2)
- MDGA2 (MAM domain containing glycosylphosphatidylinositol anchor 2)
- SHLD1 (shieldin complex subunit 1)
- KIF26B (kinesin family member 26B)
- MAP4K4 (mitogen-activated protein kinase kinase kinase kinase 4)
- NR4A2 (nuclear receptor subfamily 4 group A member 2)
- NUP58 (nucleoporin 58)
- PCTP (phosphatidylcholine transfer protein)
- XKR6 (XK related 6)
- OR51Q1 (olfactory receptor family 51 subfamily Q member 1)
- OR13C9 (olfactory receptor family 13 subfamily C member 9)
- MINK1 (misshapen like kinase 1)
- ACMSD (aminocarboxymuconate semialdehyde decarboxylase)
- STON2 (stonin 2)
- SLC38A11 (solute carrier family 38 member 11)
- SAA4 (serum amyloid A4, constitutive)
- RAD23B (RAD23 nucleotide excision repair protein B)
- LTN1 (listerin E3 ubiquitin protein ligase 1)
- ITGAE (integrin subunit alpha E)
- COPB2 (coat protein complex I subunit beta 2)
- GRID2 (glutamate ionotropic receptor delta type subunit 2)
- LDHC (lactate dehydrogenase C)
- UNC13C (unc-13 homolog C)
- BLTP2 (bridge-like lipid transfer protein family member 2)
- AFG1L (AFG1 like ATPase)
- OR13C8 (olfactory receptor family 13 subfamily C member 8)
- MSLN (mesothelin)
- SIGLEC6 (sialic acid binding Ig like lectin 6)
- HPS5 (HPS5 biogenesis of lysosomal organelles complex 2 subunit 2)
- BICC1 (BicC family RNA binding protein 1)
- DRD1 (dopamine receptor D1)
- MRGPRX3 (MAS related GPR family member X3)
- SOD2 (superoxide dismutase 2)
- PHF21A (PHD finger protein 21A)
- RNMT (RNA guanine-7 methyltransferase)
- OSTF1 (osteoclast stimulating factor 1)
- TMPRSS11F (transmembrane serine protease 11F)
- MRPL41 (mitochondrial ribosomal protein L41)
- ABAT (4-aminobutyrate aminotransferase)
- EOLA2 (endothelium and lymphocyte associated ASCH domain 2)
- MDN1 (midasin AAA ATPase 1)
- TNIP1 (TNFAIP3 interacting protein 1)
- RBP2 (retinol binding protein 2)
- CAMK2G (calcium/calmodulin dependent protein kinase II gamma)
- PRKN (parkin RBR E3 ubiquitin protein ligase)
- SAA1 (serum amyloid A1)
- LSAMP (limbic system associated membrane protein)
- INPP4B (inositol polyphosphate-4-phosphatase type II B)
- FOXO3 (forkhead box O3)
- CPED1 (cadherin like and PC-esterase domain containing 1)
- PRR5L (proline rich 5 like)
- KCNIP1 (potassium voltage-gated channel interacting protein 1)
- OR13F1 (olfactory receptor family 13 subfamily F member 1)
- TENM2 (teneurin transmembrane protein 2)
- LHX8 (LIM homeobox 8)
- TNIK (TRAF2 and NCK interacting kinase)
- BBX (BBX high mobility group box domain containing)
- CHCHD1 (coiled-coil-helix-coiled-coil-helix domain containing 1)
- PIK3C3 (phosphatidylinositol 3-kinase catalytic subunit type 3)
- GALNT18 (polypeptide N-acetylgalactosaminyltransferase 18)
- NR4A3 (nuclear receptor subfamily 4 group A member 3)
- TMEM100 (transmembrane protein 100)
- STXBP4 (syntaxin binding protein 4)
- LAYN (layilin)
- FAM120B (family with sequence similarity 120 member B)
- SNX5 (sorting nexin 5)
- CADM2 (cell adhesion molecule 2)
- RTN4RL1 (reticulon 4 receptor like 1)
- ZBTB8A (zinc finger and BTB domain containing 8A)
- CCSER1 (coiled-coil serine rich protein 1)
- CNBD1 (cyclic nucleotide binding domain containing 1)
- CEP72 (centrosomal protein 72)
- MIMS1 (mitochondrial inner membrane structural 1)
- MFRP (membrane frizzled-related protein)
- DTD1 (D-aminoacyl-tRNA deacylase 1)
- NR1H4 (nuclear receptor subfamily 1 group H member 4)
- MAML3 (mastermind like transcriptional coactivator 3)
- LDHA (lactate dehydrogenase A)
- CPOX (coproporphyrinogen oxidase)
- SAA2 (serum amyloid A2)
- APCS (amyloid P component, serum)
- IQCH (IQ motif containing H)
- EOLA1 (endothelium and lymphocyte associated ASCH domain 1)
- SLC9A3 (solute carrier family 9 member A3)
- FAT4 (FAT atypical cadherin 4)
- LINGO2 (leucine rich repeat and Ig domain containing 2)
- UBR3 (ubiquitin protein ligase E3 component n-recognin 3)
- ZMYND8 (zinc finger MYND-type containing 8)
- CNTN6 (contactin 6)
- THUMPD3 (THUMP domain 3 tRNA guanosine methyltransferase)
- DMD (dystrophin)
- MYO3B (myosin IIIB)
- XYLT1 (xylosyltransferase 1)
- NYAP2 (neuronal tyrosine-phosphorylated phosphoinositide-3-kinase adaptor 2)
- SLC28A1 (solute carrier family 28 member 1)
- OR13C3 (olfactory receptor family 13 subfamily C member 3)
- CD33 (CD33 molecule)
- TRMT112 (tRNA methyltransferase activator subunit 11-2)
- BBS9 (Bardet-Biedl syndrome 9)
- ALPK2 (alpha kinase 2)
- ZSWIM8 (zinc finger SWIM-type containing 8)
- FBN2 (fibrillin 2)
- SYN2 (synapsin II)
- ST8SIA1 (ST8 alpha-N-acetyl-neuraminide alpha-2,8-sialyltransferase 1)
- PDE4B (phosphodiesterase 4B)
- PHKB (phosphorylase kinase regulatory subunit beta)
- NDST2 (N-deacetylase and N-sulfotransferase 2)
- SNX7 (sorting nexin 7)
- NBEAL2 (neurobeachin like 2)
- CCDC12 (coiled-coil domain containing 12)
- TOPBP1 (DNA topoisomerase II binding protein 1)
- BRINP3 (BMP/retinoic acid inducible neural specific 3)
- GTF2H1 (general transcription factor IIH subunit 1)
- NFE2L2 (NFE2 like bZIP transcription factor 2)
- EPAS1 (endothelial PAS domain protein 1)
- HASPIN (histone H3 associated protein kinase)
- LDLRAD4 (low density lipoprotein receptor class A domain containing 4)
- PLB1 (phospholipase B1)
